Phenotype: resistance to chemicals: increased (nystatin)
Species: Candida albicans SC5314
Database: Candida Genome Database phenotype annotations
Parent terms: is a resistance to chemicals: increased

Genes whose perturbation gives this phenotype (3):
- ERG6 (sterol 24-C-methyltransferase): null, homozygous diploid, classical genetics PMID:9593144
- ERG2 (C-8 sterol isomerase): unspecified, unknown ploidy, classical genetics PMID:1922193
- IPT1 (inositolphosphotransferase): null, homozygous diploid, classical genetics PMID:16048959
